somite 9
Danio rerio, ZFIN single-gene phenotypes, by affected structure or process

Undifferentiated mesodermal component of early trunk segment 9 or metamere, derived from paraxial mesoderm; forms the myotome, sclerotome and perhaps dermatome.

Identifier: ZFA:0000983
Parent terms: is a somite
Aspect: zebrafish anatomy

Genes whose perturbation gives this phenotype (4):
- dlc (deltaC): (somite border amorphous) dlc<tm98/tm98> ZDB-PUB-120702-50
- tpcn1 (two pore segment channel 1): (vertical myoseptum spatial pattern) AB + MO2-tpcn1 + MO4-tp53 ZDB-PUB-220409-10; (vertical myoseptum spatial pattern) AB + MO1-tpcn1 + MO4-tp53 ZDB-PUB-220409-10; (vertical myoseptum spatial pattern) tpcn1<dhkz101/dhkz101> ZDB-PUB-220409-10
- supt6h (SPT6 homolog, histone chaperone and transcription elongation factor): (aplastic) supt6h<sbu2/sbu2> ZDB-PUB-070629-6
- her7 (hairy and enhancer of split related-7): (somite border amorphous) her7<hu2526/hu2526> ZDB-PUB-120702-50
